Recurrent infections associated with rare immunoglobulin isotypes deficiency
Homo sapiens, Orphanet rare diseases and associated genes

Deficiencies in immunoglobulin (Ig) isotypes (including: isolated IgG subclass deficiency, IgG sublcass deficiency with IgA deficiency and kappa chain deficiency) are primary immunodeficiencies that are often asymptomatic but can be characterized by recurrent, often pyogenic, sinopulmonary infections.

Identifier: ORPHA:183675
Parent terms: is a Immunodeficiency with isotype or light chain deficiencies with normal number of B-cells

Associated genes (2):
- IGHG2 (immunoglobulin heavy constant gamma 2 (G2m marker)): disease-causing germline mutation(s), PMID:9449702
- IGKC (immunoglobulin kappa constant): disease-causing germline mutation(s)
